# GO0001568 blood vessel development

Organism: Rattus norvegicus
Source: miEAA, miRWalk GO mature

microRNAs (2):
rno-miR-133a-3p, rno-miR-29b-3p
